Gene list: tuba1a
Organism: Homo sapiens
Source: Harmonizome dataset GeneRIF Biological Term Annotations
Set type: biological term
Association: gene-biological term associations from literature-supported statements describing functions of genes
Measurement: association by literature curation
tubulin, alpha 1a. Microtubules of the eukaryotic cytoskeleton perform essential and diverse functions and are composed of a heterodimer of alpha and beta tubulins. The genes encoding these microtubule constituents belong to the tubulin superfamily, which is composed of six distinct families. Genes from the alpha, beta and gamma tubulin families are found in all eukaryotes. The alpha and beta tubulins represent the major components of microtubules, while gamma tubulin plays a critical role in the nucleation of microtubule assembly. There are multiple alpha and beta tubulin genes, which are highly conserved among species. This gene encodes alpha tubulin and is highly similar to the mouse and rat Tuba1 genes. Northern blotting studies have shown that the gene expression is predominantly found in morphologically differentiated neurologic cells. This gene is one of three alpha-tubulin genes in a cluster on chromosome 12q. Mutations in this gene cause lissencephaly type 3 (LIS3) - a neurological condition characterized by microcephaly, mental retardation, and early-onset epilepsy and caused by defective neuronal migration. Alternative splicing results in multiple transcript variants encoding distinct isoforms. [provided by RefSeq, Jul 2012] (NCBI Entrez Gene Database, 7846)

Genes (2):
TUBA1A, SELENOP
